Organism: Candida tropicalis MYA-3404
Source: Gene Ontology annotations
Aspect: molecular function
Evidence codes: IEA electronic annotation

Genes annotated directly (1):
- GAL7: enables, IEA

GO term: UDP-glucose:hexose-1-phosphate uridylyltransferase activity
Catalysis of the reaction: alpha-D-galactose 1-phosphate + UDP-D-glucose = alpha-D-glucose 1-phosphate + UDP-D-galactose.
Identifier: GO:0008108
Parent terms: is a uridylyltransferase activity
